# rRNA pseudouridine synthase activity

Organism: Bos taurus
Source: Gene Ontology annotations
Aspect: molecular function
Evidence codes: IEA electronic annotation

Catalysis of the reaction: a uridine in rRNA = a pseudouridine in rRNA. Conversion of uridine in an rRNA molecule to pseudouridine by rotation of the C1'-N-1 glycosidic bond of uridine in RNA to a C1'-C5.

Genes annotated directly (1):
- RPUSD4 (RNA pseudouridine synthase D4): enables, IEA

Identifier: GO:0120159
Parent terms: is a pseudouridine synthase activity; is a catalytic activity, acting on RNA
